GO term: pattern specification process
Species: Xenopus laevis
Database: Gene Ontology annotations
Description: Any developmental process that results in the creation of defined areas or spaces within an organism to which cells respond and eventually are instructed to differentiate.
Identifier: GO:0007389
Parent terms: is a multicellular organismal process; part of multicellular organism development
Child terms with annotated genes: regionalization (114); segment specification (6); axis specification (46); specification of symmetry (26); embryonic pattern specification (20); cell fate commitment involved in pattern specification (4); neural plate pattern specification (3)
Aspect: biological process
Evidence codes: IEA electronic annotation; ISS sequence or structural similarity

Genes annotated directly (2):
- lhx1.L (LIM homeobox 1 L homeolog): acts upstream of or within, ISS
- shroom3.L (shroom family member 3 L homeolog): acts upstream of or within, ISS

Genes annotated directly: acts upstream of or within, IEA (7):
- chrd.L (chordin, gene 1 L homeolog)
- chrd.S (chordin, gene 1 S homeolog)
- lfng.L (LFNG O-fucosylpeptide 3-beta-N-acetylglucosaminyltransferase L homeolog)
- lfng.S (LFNG O-fucosylpeptide 3-beta-N-acetylglucosaminyltransferase S homeolog)
- rfng.L (RFNG O-fucosylpeptide 3-beta-N-acetylglucosaminyltransferase L homeolog)
- shh.L (sonic hedgehog L homeolog)
- shh.S (sonic hedgehog S homeolog)

Further genes annotated to more specific terms (121):
aida.L aida.S aldh1a2.L ascl1.L bicc1.L bicc1.S c2h2orf49.L ccdc88c.L celsr1.S cer1.S cfap53.L cirbp.L crx.L crx.S ctnnb1.L dand5.L dand5.S daw1.S dhrs3.L dicer1.L dll1.L dll1.S dll3.L dlx2.L dnaaf11.L
dnai1.L dvl1.L dvl2.L edil3.L esr1.L fbxl15.L fgf2.L foxa4.L foxb1.S foxd4l1.S foxh1.L foxi3.2.L foxi3.2.S foxn4.S frat2.S fzd7.L fzd7.S gdf3.S grem1.L hes7.L hey1.S hhex.L hwa.L igfbp5.L inhbb.L
irx1.L irx1.S irx2.L irx2.S irx3.L irx3.S irx4.L irx4.S irx5.L irx5.S lrrfip2.L mak.L mdfic.S mecom.S mef2a.L meis3.L meis3.S mkx.L mkx.S mmp21.L nbl1.L nlk.2.S nodal.L nodal1.L nodal2.L
nodal5.L notch2.S nr6a1.S pax8.L pgat.L pld6.S pou5f3.2.L pou5f3.3.L prickle1.L prickle1.S ripply2.2.S ripply2.S rlim.L rlim.S ror2.L rspo2.L sdc4.L setdb2.S smad1.L smad1.S smad2.L smad6.L tbx20.L tbxt.S tdrd5.L
tert.L tigd5.L tshz1.L usp16.L ventx1.2.S ventx1.L ventx1.S ventx3.2.S wnt1.L wnt11.S wnt11b.L wnt4.L wnt6.S wnt8a.L wnt8a.S wnt8b.L wnt8b.S wt1.S zic1.S zic2.L zic2.S
